Organism: Homo sapiens
Source: TransmiR v3, ChIP-seq

Level 1: binding at a predicted promoter (154):
hsa-mir-4256, hsa-mir-4530, hsa-mir-6717, hsa-mir-3157, hsa-mir-548aw, hsa-mir-6529, hsa-mir-146b, hsa-mir-548h-2, hsa-mir-7851, hsa-let-7a-2, hsa-mir-10526, hsa-let-7c, hsa-mir-325, hsa-mir-3646, hsa-mir-1304, hsa-mir-3929, hsa-mir-6772, hsa-mir-4497, hsa-mir-5002, hsa-mir-455, hsa-mir-144, hsa-mir-4761, hsa-mir-6516, hsa-mir-8059, hsa-mir-6753,
hsa-mir-3939, hsa-mir-5190, hsa-mir-3160-1, hsa-mir-3648-2, hsa-mir-3174, hsa-mir-103a-2, hsa-mir-8085, hsa-mir-3664, hsa-mir-12136, hsa-mir-7161, hsa-mir-1302-10, hsa-mir-631, hsa-mir-6076, hsa-mir-3680-2, hsa-mir-5690, hsa-mir-4802, hsa-mir-548v, hsa-mir-4758, hsa-mir-4722, hsa-mir-5696, hsa-mir-6845, hsa-mir-6083, hsa-mir-1255b-2, hsa-mir-4437, hsa-mir-3178,
hsa-mir-6775, hsa-mir-4672, hsa-mir-107, hsa-mir-3688-2, hsa-mir-10399, hsa-mir-4678, hsa-mir-3193, hsa-mir-384, hsa-let-7f-1, hsa-mir-4505, hsa-mir-6853, hsa-mir-10393, hsa-mir-3150b, hsa-mir-6762, hsa-mir-4492, hsa-mir-338, hsa-mir-6859-2, hsa-mir-6814, hsa-mir-1302-3, hsa-mir-657, hsa-mir-101-2, hsa-mir-4793, hsa-mir-5187, hsa-mir-595, hsa-mir-4732,
hsa-mir-153-2, hsa-mir-3529, hsa-mir-1301, hsa-mir-342, hsa-mir-3145, hsa-mir-1914, hsa-mir-10396a, hsa-mir-3159, hsa-mir-451a, hsa-mir-6787, hsa-mir-1228, hsa-mir-9898, hsa-mir-6846, hsa-mir-196a-2, hsa-mir-3976, hsa-mir-5588, hsa-mir-499b, hsa-mir-5707, hsa-mir-29c, hsa-mir-3139, hsa-mir-6883, hsa-mir-93, hsa-mir-4312, hsa-mir-4728, hsa-mir-6792,
hsa-mir-6794, hsa-mir-1250, hsa-mir-4519, hsa-mir-1296, hsa-mir-100, hsa-mir-7973-2, hsa-mir-5088, hsa-mir-4734, hsa-mir-4633, hsa-mir-25, hsa-mir-548w, hsa-mir-7-3, hsa-mir-12121, hsa-mir-99a, hsa-mir-6737, hsa-mir-1-2, hsa-mir-6072, hsa-mir-11401, hsa-mir-6842, hsa-mir-106b, hsa-mir-6730, hsa-mir-4999, hsa-mir-608, hsa-mir-6715a, hsa-mir-12128,
hsa-mir-548aq, hsa-let-7a-1, hsa-mir-4696, hsa-mir-4429, hsa-mir-9-3, hsa-mir-885, hsa-mir-6513, hsa-mir-125b-1, hsa-mir-125b-2, hsa-mir-4690, hsa-mir-133a-1, hsa-mir-29b-2, hsa-mir-6745, hsa-mir-3621, hsa-mir-6791, hsa-mir-5700, hsa-mir-6875, hsa-mir-6799, hsa-mir-6505, hsa-mir-4745, hsa-let-7d, hsa-mir-647, hsa-mir-9851, hsa-mir-4726, hsa-mir-10523,
hsa-mir-1284, hsa-mir-4526, hsa-mir-3200, hsa-mir-5093

Level 2: binding at a promoter supported by high-throughput data (30):
hsa-mir-1236 hsa-mir-1256 hsa-mir-1302-4 hsa-mir-1303 hsa-mir-1469 hsa-mir-192 hsa-mir-194-2 hsa-mir-208b hsa-mir-21 hsa-mir-3128 hsa-mir-3150a hsa-mir-3189 hsa-mir-4263 hsa-mir-4306 hsa-mir-4320 hsa-mir-4485 hsa-mir-4506 hsa-mir-4664 hsa-mir-4727 hsa-mir-5091 hsa-mir-544b hsa-mir-6084 hsa-mir-615 hsa-mir-6752 hsa-mir-6805
hsa-mir-6816 hsa-mir-6859-3 hsa-mir-762 hsa-mir-7703 hsa-mir-7850

Transcription factor: HNF4G (hepatocyte nuclear factor 4 gamma)
